HP_ABNORMAL_RAPID_EYE_MOVEMENT_SLEEP
Homo sapiens, MSigDB 2026.2.Hs, Human Phenotype Ontology

Abnormal rapid eye movement sleep. Abnormality of REM Sleep are phases of REM sleep are characterized by desynchronized EEG patterns, increases in heart rate and blood pressure, sympathetic activation, and a profound loss of muscle tone except for the eye and middle-ear muscles. There are also phases of rapid eye movements. [PMID:31910377, PMID:32179430]

Exact source: HP:0002494

Members (21):
TRANK1, MEN1, RAB3A, MAGEL2, SIM1, PRNP, YY1, RFC1, RAI1, HLA-DRB1, RAB32, HCRT, MOG, DNMT1, P2RY11, TNFSF4, HLA-DQB1, CTSH, COQ2, ZNF365, EPG5
